# protein transport along microtubule to cell tip

Organism: Schizosaccharomyces pombe
Source: Gene Ontology annotations
Aspect: biological process
Evidence codes: IMP mutant phenotype

The movement of a protein along a microtubule to the cell-tip, mediated by motor proteins.

Genes annotated directly (1):
- tea2 (kinesin family plus-end directed microtubule motor Tea2): involved in, IMP PMID:11018050; IMP PMID:12894167; IMP PMID:15177031

Identifier: GO:0099117
Parent terms: is a protein transport along microtubule; is a protein localization to cell tip
